# positive regulation of autophagosome assembly

Organism: Arabidopsis thaliana
Source: Gene Ontology annotations
Aspect: biological process
Evidence codes: IMP mutant phenotype

Any process that activates or increases the frequency, rate or extent of autophagic vacuole assembly.

Genes annotated directly (1):
- ATG10 (autophagocytosis-associated family protein): involved in, IMP PMID:18245858

Identifier: GO:2000786
Synonyms: positive regulation of autophagic vacuole assembly; positive regulation of autophagosome biosynthesis; positive regulation of autophagosome formation
Parent terms: is a positive regulation of macroautophagy; is a positive regulation of vacuole organization; is a positive regulation of organelle assembly; is a regulation of autophagosome assembly
Regulates: positively regulates autophagosome assembly
